Organism: Rattus norvegicus
Source: miEAA, GO Annotations indirect mature

microRNAs (10):
- rno-miR-181a-5p
- rno-miR-93-5p
- rno-miR-30b-5p
- rno-miR-9a-5p
- rno-miR-34a-5p
- rno-miR-30c-5p
- rno-miR-138-5p
- rno-miR-30a-5p
- rno-miR-140-5p
- rno-miR-200a-3p

microRNA set: intrinsic apoptotic signaling pathway in response to DNA damage by p53 class mediator (GO:0042771)
